# 6,7-dihydropteridine reductase activity

Organism: Macaca mulatta
Source: Gene Ontology annotations
Aspect: molecular function
Evidence codes: IBA biological aspect of ancestor; IEA electronic annotation

Catalysis of the reaction: NAD(P)+ + 5,6,7,8-tetrahydropteridine = NAD(P)H + H+ + 6,7-dihydropteridine.

Genes annotated directly (1):
- QDPR (quinoid dihydropteridine reductase): enables, IBA; IEA

Identifier: GO:0004155
Synonyms: dihydropteridine reductase activity
Parent terms: is a oxidoreductase activity, acting on the CH-NH group of donors, NAD or NADP as acceptor
